Organism: Homo sapiens
Source: DISEASES (Jensen lab), knowledge channel; confidence from 1 to 5

Genes annotated directly (1):
- POLR3A (RNA polymerase III subunit A): confidence 5, MedlinePlus

Term: Wiedemann-Rautenstrauch syndrome
A progeroid syndrome that is characterized by intrauterine growth retardation, failure to thrive, short stature, a progeroid appearance, hypotonia, and variable mental impairment and that has material basis in compound heterozygous mutation in the POLR3A gene on chromosome 10q22.
Identifier: DOID:0081333
Synonyms: neonatal progeroid syndrome; neonatal pseudo-hydrocephalic progeroid syndrome; WDRTS; WIEDEMANN-RAUTENSTRAUCH-LIKE PROGEROID SYNDROME
Parent terms: is a autosomal recessive disease; is a progeroid syndrome; is a progeria; is a Fetal Growth Retardation
